CTCF brain mm9
Mus musculus, Enrichr library ENCODE TF ChIP-seq 2015

Set type: target genes near binding peaks of a transcription factor in ChIP experiments
Resource: http://genome.ucsc.edu/ENCODE/downloads.html

Genes (2000):
R3hcc1l, Slc25a37, FUT10, Sox5, Ints14, 3110082J24Rik, Insyn2b, Tmem191, Itpkb, Cfap43, Tubb4b, Snhg11, Ints15, 4930509E16Rik, Crebl2, Slc39a8, Nphp1, Fuz, Med14, Adprs, Nup58, Lsm5, 2310069G16Rik, Naaa, Pcdh15,
Timmdc1, Metap1, B4galnt1, Khdrbs3, Grin3a, Becn1, Got2, Kxd1, Gja4, Ccnd1, Nacc1, Thumpd2, Cmtm6, Msl3l2, AA543186, Tstd3, Pigc, Hmox1, Flnb, Dapk1, Zfp128, Stk3, Cdh1, Sbspon, Pde4b,
Gcn1, Gpcpd1, Taf6l, Pkn2, Mapk6, Plpp6, Rwdd3, E130018N17Rik, Mthfd1l, Etf1, C130074G19Rik, Tll2, Ano1, Atp6v0c-ps2, Ppip5k2, Sephs1, Slc7a6, Farp1, Plrg1, Dip2b, Polm, Polr3g, Nemp2, Fbxw4, Ankle1,
Tdrd12, Adamts8, Pik3ip1, Wnt9b, Eid2b, Shb, Frmd3, Cbx7, Catip, Mnd1, Zdhhc16, Nox4, Naa20, Ttbk2, Rab10os, Nsmaf, Pex3, Pou5f2, Slc35a5, Rpn2, Hs3st5, 1600012H06Rik, Khnyn, Wdr33, Zfc3h1,
Ablim3, Tomm5, Rtca, Rsl1d1, Slitrk6, Mapt, Nsg2, Fitm2, Rpl36, Phc1, Faim2, Prss50, Polr1f, Gjc1, Tubgcp4, Pcdhga9, Xkr4, Dkk1, Nhlrc3, Ttf1, Zfp41, Wnt9a, Snord32a, Tob1, Sema4f,
Tsacc, Celf1, Dnm1, Sacs, Lig3, 9530059O14Rik, Med22, Hif1a, Tgm2, Flii, B230208H11Rik, Ndufc1, 2300009A05Rik, Pcdhgb8, Accs, Onecut3, Cklf, Nbn, Oxct1, Clcn4, Pus7, H1f4, Slc50a1, Mmaa, Apc,
Tada2b, Dstyk, Tmod4, B230319C09Rik, App, Syt7, Cab39l, Pink1, Hif1an, Stk40, Tbce, Coil, Pcdhgc3, Ppp1r8, 1810062G17Rik, Tor2a, Ppm1h, Rhot1, Pidd1, Gtf3c4, Rbbp4, Crbn, Ryr2, Wif1, Zfp280b,
Ctc1, Pnpla2, BC065397, Psmd6, Rcc1, Crls1, AW209491, Dap3, Tfcp2l1, 1700123O20Rik, Zfp111, Spryd4, Gtf2a1l, Rab12, Gosr1, Zfp105, 1700045H11Rik, Ccdc30, Cenpi, Slc37a1, Pcnx1, Eid2, Gem, Btbd6, Tppp3,
Pgap4, Pou2f1, 1700003G18Rik, Smyd3, Alyref2, Smim1, Def8, Cds1, Neu1, Gtf2h2, Elmod1, Sntb2, Scap, Tgfbrap1, Nr2c2, Crtac1, Pcdhga8, Meaf6, Tmem234, Dbil5, Orc3, Atp6v1g2, Zc3h13, 2810029C07Rik, Itga9,
Trappc5, Rasl2-9, Prepl, 1700028I16Rik, Smarcc2, Kctd6, Ppid, Pcdh1, 2010204K13Rik, 4933412E12Rik, Mfng, Prkag1, Dync1li2, Sphkap, Rai14, Ptchd4, Hnrnpl, Aurkb, Sema3g, Ppif, Ano10, Pou2af3, Zfp783, Gm10941, Ubxn2b,
Kcnh8, Ppp1r3e, Glipr1l1, Lacc1, Zkscan8, Agfg2, Vps36, Snhg20, Kpna4, Utp25, Prss35, 1500015A07Rik, Tmem101, Scrn1, Ecel1, Zfp68, Fuca1, 9330151L19Rik, Il15ra, Zfp451, Oxr1, Dbndd1, Mri1, Rprd1a, Ptpru,
Gabra5, BC004004, Arrb1, Vkorc1, Surf4, Rdh10, AW495222, Cdh11, Map3k4, Galnt4, Exosc8, Eif4a2, Bmpr2, Nckipsd, Pxylp1, Phyh, Dnajc15, Pcbd2, Apoo-ps, Ppme1, Myh11, Vsir, Fgfr3, Ndufb10, Veph1,
Lrrc7, Kcnk2, Zfp329, Tada1, Mocs2, Hacl2, Asns, Eogt, Katnbl1, Evc2, Vgll3, Traf4, Tmem123, Fam133b, Snrnp40, Rnf6, Tnfrsf11a, Slc39a9, Zc3h10, Bckdk, 1700034H15Rik, Cacnb2, Rai2, Commd1, Ints1,
Sez6, Nrep, St6galnac3, Rnf150, Zcchc4, Pcdhb3, Thpo, Plpp5, Efnb1, Prob1, Gys1, Esyt1, Hps3, Slc35h1, Oser1, Blvra, S100a6, Prkcq, Edaradd, B430319G15Rik, Rps17, Fads1, Tatdn1, Zfp764, Gm18409,
Pdgfrl, Epm2aip1, Ppp1r12b, Drc2, Ramp3, Ssna1, Sptssa, Narf, Nop58, Slc44a3, Ahdc1, Mipep, Irx5, Akirin1, Scrn2, Ccdc6, Ppp1r2, Selenoo, Atp5mj, Prss41, Mir3081, Gm16894, Gng10, Rrp1, Rabl2,
Nolc1, Exd2, Ggct, Klhl24, Rbpjl, Tmem267, Lrrtm4, Rhbg, Nae1, Cdc37, Nars2, Haspin, Nob1, Stat1, Stag1, Cuedc1, Fhip2a, Adprm, Prodh2, Spink10, Rex1bd, Atp2b1, Atp5me, Abcb4, Srf,
Bltp2, Lrp5, Ccdc122, Ca10, Etv3, Cerk, Scg2, Irf9, Tmem19, Ptpn7, Ocrl, Tspan6, Lrrc59, Rgcc, Gpr6, Mrap2, Tceanc, Uimc1, Bicdl2, D5Ertd605e, Lysmd2, Gda, Slc35g2, Gm3230, Bend6,
Acyp2, Ddx18, Zkscan2, Pthlh, Ednra, Tubb2a, Ppef2, Slc19a1, Wdr18, Pced1a, Dvl1, Atad2, Saal1, Osgin2, Eif5b, 3110040N11Rik, Tmem200a, Kcnmb4, Uqcc5, Usp42, Rap1gap, Ngrn, Gsg1l, Ccdc25, Ppp1r12a,
Misp, Dut, Nthl1, Mtmr12, Snora17, Ankrd35, Hcn1, Gprin1, Tbc1d9, Hspa4l, Irak1, Naa16, Gorasp2, Lrwd1, Retreg1, Wwc2, Wipf2, Lrrc10, Smim15, Kctd8, Iqsec1, Hemk1, Slc22a17, 1700016L04Rik, Cenps,
Lgals3bp, Itga8, Ccbe1, Nxph3, Zfp862-ps, Foxd1, Epn1, Kdelr1, Rnf141, Nol11, Nup98, Rfc3, Adamts15, Rpp14, Zcchc24, Zfp212, Pdrg1, Acbd5, Ubr7, Nifk, Nr4a1, Hs6st2, Mdm2, Amn1, Sat1,
Ect2l, Acer2, Primpol, Zfp341, Il17rd, Fgfr1, Xtbd1, Tal2, Uggt2, Zscan29, Defb36, Sall4, Dcps, Fyttd1, Hook2, Ntng2, Iba57, Rph3a, Hoxd10, Angel1, Rars1, Gnpnat1, Mindy1, Otx1, Cers5,
Wnt3, Cldn1, Ddx20, Elovl1, Nhlrc1, Nomo1, 2310015A10Rik, Fam124a, Map3k20, Cgref1, Surf1, Moap1, Necap2, Adamts16, Srsf2, Bcl2l1, Serpine2, Crebbp, Fam43a, Pcdhb22, Unc79, Samd5, Dpp4, Sra1, Ptpn18,
Rad51ap2, Gm13283, Lyrm7, Tsfm, Mtif2, Adam17, Mei4, Slc4a7, Arfgef3, Adh5, Pgam5, Ippk, Slc9a6, 2810021J22Rik, Gatad1, Mdh1b, Abracl, Abtb1, Rbl1, Trrap, Ncoa4, Sil1, Mmgt2, P4ha1, Ndufs2,
Mitf, Dgkh, Chrm3, Vps52, Ndrg3, 4632415L05Rik, Nelfa, Pigo, Tmc7, Sntg2, Pgghg, Chaf1b, Fam20a, Sybu, Steap1, Zfp60, 9530051G07Rik, Tor1b, Cflar, Slc7a10, Shisal2a, Dusp28, Lsm11, Nqo2, Mxi1,
Cdr2l, Spred2, Mpped2, Rubcnl, Fan1, Cdc25b, Arhgap39, Rdh14, Entpd6, Rnft1, Fam149b, Zfp560, Capza1, Kndc1, Alpl, Chsy3, Tm7sf3, Gnai2, Syngr1, Dtymk, Matn3, Hoatz, Asb1, Slc22a4, 9330175M20Rik,
Pou3f2, Slc6a17, Tchp, Fam241b, Tmed5, Col6a2, Fam171a1, Ubald1, Necap1, Rpl27, Bahd1, Crisp2, Ranbp9, Gatd1, Arih2, Washc1, Fmnl3, Atg16l1, Gm6938, A230108P19Rik, Pak1, Arhgap26, Afap1l2, Frg1, Dio3os,
BC022687, Slit2, Abca14, Mt3, Rpl5, Trmt6, Zbtb8a, Dnajc11, Slc60a2-ps1, Pard3, Paics, Doc2b, Mknk1, Cdc7, Gdi1, Rxrg, Cntnap1, Rhpn1, Taf11, Tprkb, Cnih1, Epn2, Pwwp3a, Tigd2, Ext1,
Vps54, Dnmbp, Ctsc, Axin1, Dhx33, Tafa2, Cfdp1, Olfm3, Ddx46, Pcdha4, Gm9776, Amph, Laptm4b, Zfp61, AW554918, Irak2, Zfp763, Api5, Grm1, Faf2, Il6, Carinh, Snx33, Actl6a, Fabp5,
Hps1, Lyrm9, Exog, Cacng7, Gprc5b, Dsel, Timm8b, Ciz1, Cst3, Ep400, Rpgr, 5430405H02Rik, Snhg7, Homer3, Snhg18, Rab2b, C1qbp, Snord83b, Kif23, Miso1, Brd7, Ccdc121, B4galt4, Gulp1, Zfp319,
Fdxacb1, Sh3gl1, Ubc, Tent5a, Lmbrd1, Rdh11, Hectd2, L3mbtl2, Map4, Traf6, Sfxn3, Ythdf2, Notch1, Pcdhga3, Tet3, H13, Rgs9, Nrip3, Snora47, Rbm45, Taf1c, Ift56, AA387883, Aldh5a1, Zfp688,
Ctbs, Stbd1, Esyt2, Tmem94, Rnf216, Fzd3, Chd1, Gfer, Rnasel, Sec24b, Det1, Rbakdn, Zfp282, Slc35f1, Btg3, Zfp503, Rwdd2a, Ttc7b, Ccdc85a, Zfyve26, Zfp2, Lrrc36, Polrmt, Tsc22d3, Csnk2a2,
Ints10, Epb41l4aos, Kirrel1, Itga2, Mir449c, Kyat3, Scube3, Pcyox1l, Cct7, Csrnp2, Cdh13, Bola3, Zbtb6, Prpf3, B3gnt7, Nfe2, Uqcc2, Ttll13, Mmp2, Gclm, Unc119, Amdhd1, Cyren, Limk2, Shprh,
Tmf1, Sfxn2, Oard1, Gli2, Tomm22, Pgbd1, Ube2t, Idh3g, Leprotl1, Ppp3r1, Gimap8, Cdkn2a, Mios, Ly6k, Rps18, Hcn3, Tbcd, Slc38a1, Srp9, Ptpro, Smad9, Tmem121b, Fam171a2, Fbxo44, Nle1,
Wdr26, Sertm1, Slf2, Tab1, Disp2, Rhbdd2, Scand1, Spin2c, Nnt, Spata3, Tekt5, Mrpl23, Rfk, Kin, Mir574, Cfap46, Cog2, Kdm3b, BC005537, Ess2, Acp2, Pcsk7, Slc44a5, Prr13, Prss48,
Cib1, Acbd3, Vsnl1, Dhrs13, Armc5, Tex264, Ssr4, Insyn2a, Shq1, Zkscan14, Bcl7c, Skic8, Zfp521, Bod1l, Brip1, Ndufab1, 1600023N17Rik, Zswim3, Insr, Apoo, Cryz, Psap, Safb2, Trim14, Ablim2,
Mtss1, Glyr1, Zfp28, Malt1, Cxxc1, Ggt7, 4732491K20Rik, Chmp1b2, Sulf2, Ciao3, Zfp595, Dnajc14, Psma6, Etv1, Atxn7l3b, Lrp11, Mlh3, Zfp746, Ror2, Ror1, Rundc1, Nol3, Arc, Mtdh, Col27a1, Atp5f1c, Nme1,
Uqcrc1, Twf1, Armcx1, Znrf2, Phf8, Kctd18, Six1, Sco1, Gm4013, Srsf7, Clip2, Timm50, Kcnh5, Agfg1, Nek4, 2900026A02Rik, Dnlz, Mmadhc, Shf, Ackr3, Fut9, Gnpda2, Rapgefl1, Uqcrc2, Adora2a,
Tmem163, Arl15, Meltf, Ahrr, Cpeb3, Unc5c, Mfhas1, Palm, AI413582, Catsper4, Cebpa, Micos13, Grpel2, Map3k8, Zfp558, Gmfb, Tmod1, Rint1, Eif2b4, Mrpl39, Hs3st1, Myo1b, Echdc2, Zfp276, Setdb2,
Mrps2, Osbpl7, Pmepa1, Prrx1, Htr7, Pds5b, Nbea, Adamtsl5, Ccdc91, Nabp1, Akap10, Tcam1, B3glct, Ubac2, Adck5, Sgce, Rspo2, Irak4, Ebf2, Psmd7, Shroom1, Dtd2, Prdm1, Pex11b, Gm20337,
Dna2, Clu, Gm16845, Tnfaip3, Prpf39, Trpm3, Mroh5, Ttyh1, Tapbp, Hoxa5, Lamc3, Psmd12, Arfip1, Trip10, Ndufaf6, Prss38, Ildr2, Apmap, Mical1, Rsph3b, Amz1, Mgat4b, Atxn7l2, Suco, 1700028E10Rik,
Enc1, Asph, Six3os1, Rpl11, Gm10549, C1ra, A330048O09Rik, Sntg1, Flvcr1, Selenom, Dusp12, Pik3c2b, Epb41l2, Cimip5, Ero1a, Sh3bp5, Spats1, Pdzd9, Nt5e, D330050G23Rik, Ufsp1, Zfp598, Akr7a5, Nol7, Ooep,
Chn2, Grin2a, Bag6, St3gal1, BC030867, Pofut1, Clvs2, Pstk, Zfp53, Fam168a, Gm13286, Prrg4, Pmpcb, Ikbkg, Wbp4, Srd5a2, Smim12, Mmp14, Ehd2, Gltp, Hsd17b10, Entpd7, Tekt4, Rpl22, Bag5,
St8sia6, Ncstn, Aaas, Rps15, Tmbim4, Mast1, Spon1, Crppa, Trpc4ap, C330018D20Rik, Necab1, Syt10, Tmem132e, Kpna6, F11r, Mdp1, Zswim2, Fxn, Klhl11, H4c14, Dennd10, Tfeb, Trav3-3, Mir1247, Diras2,
Polr3e, Apol7a, Tbc1d4, Romo1, Tnfaip8l3, Ikzf1, Reps2, Fundc1, Coro1a, Tle3, Rab26, Gnb2, Dexi, Ppa2, Mtf2, Pomk, Gin1, Grk4, Tbc1d2, Hvcn1, 1700020M21Rik, Gask1a, Tmem150a, Ehd1, Tamm41,
2410124H12Rik, Ndufaf4, Pcdhb17, Tbc1d9b, Zfx, Pecr, Clint1, Ptpn9, Arid2, BC023829, Polr3a, Oxnad1, Sgsm1, Cpz, Slc26a6, Sh2b2, Foxred2, Wfdc10, Lama4, Tbx3, Zfp593, Pcnt, Macrod1, Erfe, Pot1b,
A230070E04Rik, Nudt12, Ubqln1, Plk3, Nrgn, Crip2, Dynll1, Kcnj4, Ccdc9b, Mrm1, Ttc5, Nck2, Fbxo17, Spock1, Smim8, C1rl, Med12l, Gpi1, Mbnl3, Myl12b, Gm11346, Rnf217, Coa5, Mrps35, Ctsl,
Nol9, Arid1b, Map4k5, Ftx, Exo1, Oaf, Fkbp4, Lpar3, Fzd7, Pcdhgb6, Hectd1, Erp29, Pir, Krtcap2, Uchl5, Shcbp1, Slain2, Zfp606, Elovl7, Rsad1, Kcnh4, Fscn1, Chd1l, Nup50, Acot9,
Ddx47, Tmem115, Galnt10, Eif3g, Tap2, Mrps33, Stt3b, Gfra1, Rapgef1, Trhde, Pms1, Cpsf6, Nfs1, 2610005L07Rik, Nudt17, Mthfd2l, Wdr48, Foxd2, Tmem70, Adamts14, Itih5, Ankrd44, Spart, Asf1a, Fbxl7,
Tsga10, Rcc2, Ezh1, Coa8, Rnd1, Thumpd1, Rpl38, Hs1bp3, Chek2, 4930579K19Rik, Slc25a38, Cfap276, Foxi3, Eml3, Fam98c, Jak2, Ulk3, Rnf2, Ppm1f, Aebp2, Rufy2, Rad51d, Rrs1, Xylb, Sox14,
Pnisr, Scarb1, Pcdhga11, Cdh22, Orc5, Ttpal, Nr2c1, Klhl2, Nrf1, Cntln, Ksr2, Plek2, Sh3kbp1, Rbmxl2, Tmem130, Slc46a3, Ddx51, Dapk2, Grk5, Tns3, Lrrtm3, Pdgfc, Dnai1, Chd9, Rnls,
Drd1, Scly, Fbxo47, St6galnac5, Nwd2, A630001G21Rik, Mtmr6, Alkbh2, Slc35e4, Nol12, Dnal1, Sdad1, Elac1, Ro60, Zbtb33, Tmem59, Lin7b, Marveld2, Zfp872, Fbxo6, Rprm, AV039307, Dhx16, Ppara, Ints11,
4931440P22Rik, Coxfa4l3, F730043M19Rik, Adat1, Cenatac, Parl, St6gal1, Tmem82, Eps15, Twsg1, Phtf1, Caly, Cpne9, Fbln7, Aff4, Slc25a29, Gba2, Trim23, Ccnt1, Fbxo42, Fam220a, Cpq, Cdkl5, Lrp2, Mpdu1,
Phkg1, Camk2n1, Fstl4, Cachd1, Tmem164, Msgn1, Rab2a, Pbx4, Ier2, Gpr37l1, Crispld2, Ubqln4, Zc3h12b, Trim24, Endod1, Celf5, Fam171b, Drc5, Ankrd52, Znhit2, Capn5, Creb3l2, Kdm7a, Casd1, Tmem106c,
Smpdl3b, Coro2b, Lrch1, Lnx2, Rasgef1b, Asb6, Fbxo34, Kctd7, Retreg2, Glt1d1, Sar1b, Pvr, Hyi, Asb3, Aqr, Gm15408, Zfp398, 9930012K11Rik, Scn3a, Ppp2cb, Mab21l2, Usp33, Ccnf, Cul5, Morn1,
Ucp1, Snrpb2, Ccs, Txnrd3, Noc4l, Cmya5, Taco1, Mindy3, Amfr, Bace2, Mtmr1, Ube2i, Ift38, Ncbp3, Mtag2, Unc5b, Tmem14a, Iffo1, Slc36a1, Nfe2l2, Kntc1, Rps3a1, Fam13c, Cdh6, Irf2bpl,
Cstf3, Pcp4, Pfdn5, Tdrkh, Mbd4, Snapin, Nop10, Ier3, Tmem127, Arl2, Matr3, Plekha2, Elf1, 2700070H01Rik, Rab42, Polr2c, Il4ra, Park7, Aasdh, Greb1l, Gpr4, Elavl3, Fam120a, Rps4l, Pcdhb11,
Msantd1, Apbb2, Plekha8, Psme3, Tmem44, Abca3, Pkig, Lrrtm1, Phldb2, Camk2d, 5430440P10Rik, Siah2, Tro, Mtus1, Ap4e1, Arl5c, Map7, Gm15772, Efcab14, Ubl5, Rnf144a, Scarb2, Hpcal1, Flrt3, B230217C12Rik,
Myl4, Ptpn13, Nell2, Ankrd28, Cntd1, Tmem169, Hbq1b, Exoc6, Mtus2, Zfp420, Clec2d, Ccdc107, Mrpl34, Gxylt2, Lef1, Aard, Utf1, Hbq1a, Zfp229, Mrpl58, Ttc32, Cdk5rap1, Ing5, Galns, Fam107b,
1810021B22Rik, Dhrs7, Scaf8, Ormdl1, Dpp8, 2810403D21Rik, Pld2, Ube2ql1, Mrps16, Nploc4, Myrf, BC089491, Slc35f4, Ptpre, Hyou1, Mpc2, Cfap96, Faap100, Thra, Gpbp1l1, Pfkl, Susd6, Mctp1, Angpt2, Dhfr,
Trim71, Ctnna2, Snrpd1, Pdgfd, Mfsd8, Tsc2, Trpc3, 1700051A21Rik, Zc3h18, Slc35a1, Prrc2c, Plekhh1, Itpa, Nat8f4, Golgb1, Rnpepl1, Elmo1, Ndrg2, Mfsd6l, Glt28d2, Mettl5, Mien1, Ermp1, Tbx3os2, Ssbp3,
Rtbdn, Boll, Gas1, Rfc2, Nek3, Cpsf1, 4930405A21Rik, Zcwpw1, Trex1, P4htm, Raver2, Stac, Rcbtb1, Utp6, Ccdc177, Eci1, D5Ertd579e, Aire, Gm10584, Kansl1, Gsx2, Fmc1, Cstf2, Slc5a11, Eef2k,
Slx1b, Clasp2, Akap13, Bace1, Epdr1, Drd2, Mapk1ip1l, Grik2, Zfp365, Kcnj6, 4930429F24Rik, Dtwd2, Gm3336, Ppp6r1, Tdp1, Ss18l1, Aamp, Sema3f, Cr2, Dgat1, Carm1, Calb2, Pik3r5, Kbtbd8, Eml6,
Cfap58, 2410004B18Rik, Fbxo7, Fign, Med4, Gm7334, Fra10ac1, Rbm48, 1700010I14Rik, Isyna1, Fgd6, Man2b2, Eeig2, Rab43, Hjurp, Airn, Noc3l, Slc35d2, Nenf, Anp32b, Fanca, Stau2, Zc3h14, Ca13, Ttll4,
Mapkapk3, Bak1, Dag1, Cmtm8, Klf4, Cdkl2, Bdh2, Ttll6, Dgcr6, Add2, Dysf, Yae1d1, Tsr2, Ptprn, Gm10190, Scx, St7l, Grhl3, Paip2, Iws1, Nsun7, Atmin, Cgrrf1, Prmt3, E330013P04Rik,
Inpp5e, Hoxd9, Mir5122, Supt3, Zfp334, Cstad, Nptx2, Gpr139, Rabep2, Dph7, Rflnb, Gm5069, Lratd2, Ahctf1, Vldlr, Efr3a, Polr2j, Nsmce4a, Gnaz, Thy1, Nkd2, Wdr70, Acvr1b, Raet1a, Eif2b3,
Mc1r, Ylpm1, Ep300, Cep76, Jph4, Rad17, Srgap3, Exosc6, Ica1, Abhd14b, Fbn2, Rasgef1c, Ccdc90b, Tlcd5, 4930556M19Rik, Zfp786, Syn3, 2310069B03Rik, Fggy, Pvalb, Zfp639, Fbxo22, Bnc2, Notum, Syt12,
Prpf40b, Sfrp5, Stmp1, Fahd2a, S1pr1, Slc52a3, H4c6, Efhd2, Washc5, Mrps18b, Llgl2, Igsf10, Pakap, Sirt1, Nipsnap2, Atad2b, Acot2, 5930403L14Rik, Marveld3, Ralgapa1, Rogdi, C530005A16Rik, Ndufb7, Ano3, Abcc4,
Elavl4, 2310034G01Rik, Rcan3, Mtmr10, Ppp2r5b, Endov, 4933405D12Rik, 4930455C13Rik, Nlgn1, Preb, Amigo3, 2900052N01Rik, Pigh, 2810025M15Rik, Srp68, Rab29, Cacna1e, Unc50, Rpl18, Rbm3os, Vps4a, Ppargc1b, Esco1, Npl, Frmd6,
Ankrd6, Rsf1, Necab2, Hsh2d, Otos, Gm5126, Itga4, Ccdc150, Vps9d1, Kcnk13, Ctsa, Cpe, Smyd2, Sh3rf1, Zfp707, Exosc1, Alg5, Ttc34, Enoph1, Wdr81, Dph3, Hsd3b7, Shisa2, 9230114K14Rik, Ankrd46,
Scpep1, B4galt6, Mfge8, Psmd11, Dcaf10, Zzz3, Eef2kmt, Btc, Edar, Zfpm1, Lsm4, Mreg, Ydjc, Mecom, Cops5, Fbxo38, Retsat, Aifm3, Ddx31, Abca2, Pih1d1, Efna2, Clic5, Atp6v0c, Mark3,
Cacna1i, Tafa3, Arpc3, Ubl3, LOC100861615, Abhd17b, Lix1, Btg1, Chordc1, Pigw, Lpp, Sv2c, Fam181b, Sfn, Gle1, Hddc3, Pcdhb14, Vps37d, Bcdin3d, Arsi, Eps8, Sorcs2, Matcap2, Tusc3, Zfp90,
Jmjd7, Pikfyve, Man2a2, Eea1, Rnf14, Pip5k1a, Zswim8, Casp7, Tspan2os, Npw, Med17, Gpr68, Flt3l, Saraf, Gna14, Or52n4, BC003331, Kcnj11, Dpp6, E230016M11Rik, Gls2, Liat1, Efna4, Ostm1, Mrpl20,
Glud1, Slc75a1, Stip1, Chrna7, Arhgdia, R3hcc1, Ppat, Ogfr, Cyb561d1, Edil3, H1f9, Pcdhga7, Gde1, Rpl36a, Dtd1, Klhl7, Igsf11, Rai1, Il20ra, Tbrg1, Syne2, Prdm16, 9930014A18Rik, Mars2, Phf6,
Cdipt, Cchcr1, Mapk1, Htr5b, Gprin3, Pip5k1c, Oprm1, Apba2, Prr3, Lyset, Atp2a2, Ggt5, Tmem50b, Mfap3l, Pde1c, Rasal1, Rbm24, Dop1a, Batf3, Pgm5, Mir718, Cd200, 1700069L16Rik, Dhrs4, Zfp747,
Wdr41, Eif3i, Pum2, Gtf2a2, Bivm, Tpd52l1, Gata6, Rpia, Noxo1, Rpl10a, Adgra1, Ccdc88a, Dnajc1, Gnai3, Gaa, Cab39, Hint1, Dusp5, Sdc4, Samd10, Slc4a8, Baz2a, 6430548M08Rik, Extl3, Comt,
Hoxa1, Cpt2, Ap3b1, Tph2, Kat2b, Pkd2, Abcc1, Nmral1, Itpk1, Gm20754, Zc3h7a, Dnaaf4, Rpl26, Prkag3, Fam78a, Tmem126a, Ptprm, Idua, Comtd1, Arl8b, Ttc33, Atl1, Ube2k, Ube2e1, Ext2,
Atg16l2, Fam222a, Aldh7a1, C1ql3, Scn8a, Sgcz, Arhgef18, Pdcd2, Slc9a1, Pnpla3, Rab32, Bcas2, Rnpc3, Gstm4, Atg12, BC026585, Atxn7l1, Thrb, Rmdn1, Prpf18, Wrap73, Slc48a1, Negr1, Ipo9, Crnde,
Angptl2, Lap3, Anxa5, Aars2, Gfod1, Ctnnd2, Stoml1, Tesk1, Mob3b, Scmh1, Atp8b5, Afg3l2, Ube3d, Trpa1, Ganc, Fam199x, Fam110b, Arv1, Nsmce3, Tlnrd1, Mrpl44, Acsl6, Pou4f3, Fam53a, Sycp2,
Afg1l, Rspo3, Txn2, Naa60, Gfm1, Mogs, Npepl1, Peg10, Snhg17, Psg16, Ccdc87, Atad5, Scaper, Abcd4, Surf2, Med15, Ca12, C1ql2, Aldh3a2, Usp2, Def6, Rnf215, Rusc2, Aip, Wrnip1,
Lurap1, Rars2, Mgat5b, Mtres1, Cdan1, Sez6l, Snx16, Dclk1, Scara5, Timp2, Drc4, Pds5a, Ptprv, Tnfrsf21, Rassf5, Gatad2a, Zfp638, Pbdc1, Soat1, C230035I16Rik, Arhgef40, Ccnh, Gpr156
